Organism: Homo sapiens
Source: miEAA, NPInter mature

microRNAs (3):
- hsa-miR-93-3p
- hsa-miR-31-5p
- hsa-miR-324-3p

microRNA set: NUP188
